# Leukemia_Wlodarski08_51genes

Organism: Homo sapiens
Source: GeneSigDB
Tissue: Leukemia
Study organism: Human
Platform: affy_U133Plus2
Source paper: PMID 18086899, Table51

Table 5 Common Genes Differentially Expressed between LGL Clones and Healthy Pooled CD57+ and CD57? Populations I/D  Increase/decrease in gene expression

Genes (43):
NOTCH2, LYN, TNFRSF9, MCL1, ATF3, LGALS3, IFIT2, HLA-DQB1, HLA-DQA1, NCR1, CD38, ARRB1, HAVCR2, CD44, PRSS23, IL7R, GLUL, CD28, PTEN, TNFSF8, IFIT3, ZNRF1, CXCR3, BCL3, BACH2,
CD5, JUN, TNFRSF25, PLSCR1, FOXP1, RHOB, TNS3, IL18R1, ITGAX, CTNNA1, BCL2, CASP1, IFNG, LAT2, PARD6G, NUAK1, CD2, SLC1A4
